Organism: Mus musculus
Source: Rat Genome Database disease ontology annotations
Evidence codes: IEP expression pattern; ISO sequence orthology

Genes annotated directly (2):
- Anapc2 (anaphase promoting complex subunit 2): ISO PMID:14647414
- Mir21a (microRNA 21a): IEP PMID:20956945

Disease: lung adenoma
A lung benign neoplasm that derives from glandular epithelial cells.
Identifier: DOID:5386
Synonyms: adenoma of lung; pulmonary adenoma
Parent terms: is a lung benign neoplasm; is a adenoma
